outer labial sensillum
Caenorhabditis elegans, Alliance of Genome Resources curated wild-type expression

Identifier: WBbt:0005501
Parent terms: is a labial sensillum
Child terms with annotated genes: outer labial quadrant sensillum (80); outer labial lateral sensillum (79); outer labial neuron (134)

Genes expressed here (2):
- pros-1 (Homeobox protein prospero homolog 1): (Nematoda Life Stage, in situ reporter) PMID:27068465
- nid-1 (Nidogen): (Nematoda Life Stage, RNA in situ) PMID:10753123

Further genes annotated to more specific terms (146):
eat-4, bbs-2, flp-12, nsy-7, exc-7, sax-3, tba-9, dpy-14, pnc-1, dyf-11, ceh-30, tmem-17, mksr-2, ins-5, snf-3, dyf-13, ins-23, let-756, pcrg-1, npr-1, nphp-1, goa-1, ocr-4, dyf-5, ace-1,
ceh-41, osm-9, mks-3, sox-3, nphp-4, ceh-58, mks-6, myrf-1, ser-2, ets-4, atat-2, ins-11, dyf-18, acr-5, sru-12, ceh-38, nssp-59, inx-5, bbs-8, lgc-41, asic-2, ceh-32, eat-20, dop-6, pdfr-1,
unc-9, kal-1, ceh-21, ceh-100, uig-1, ins-6, unc-103, ceh-88, dyrb-1, ins-22, C33A12.4, egl-43, ins-2, ceh-74, vab-3, klp-6, casy-1, hyls-1, sox-2, ifta-1, daf-7, che-2, alr-1, inx-13, nhr-67,
dpy-31, trp-4, efhc-1, unc-5, paqr-1, unc-7, itx-1, ins-7, flp-3, osm-6, ocr-2, zfh-2, nubp-1, dylt-2, bbs-1, clc-6, hecw-1, ins-8, ric-4, trpa-1, egl-3, mls-2, ceh-89, acc-2, bbs-5,
ins-3, idpp-1, ceh-48, ptr-10, dyla-1, lin-41, inx-12, nphp-2, sri-1, arl-13, coel-1, tmem-231, arl-6, lev-8, dhc-3, ceh-82, tyra-3, igcm-1, tub-1, osm-12, sru-1, ceh-39, dyf-1, srg-5, ceh-44,
atg-18, lim-7, osm-5, srh-62, odr-2, madd-4, ttll-11, tbb-4, sra-35, ins-4, efn-2, mapk-15, che-13, jbts-14, npr-2, arrd-4, lgc-38, pkc-2, grd-8, ceh-18, F47G4.5
